microRNA set: LBX1
Species: Homo sapiens
Database: miEAA, miRTarBase mature

microRNAs (14):
hsa-miR-4715-5p hsa-miR-7106-5p hsa-miR-4695-5p hsa-miR-6865-5p hsa-miR-2467-3p hsa-miR-6847-5p hsa-miR-128-1-5p hsa-miR-128-2-5p hsa-miR-6781-5p hsa-miR-7150 hsa-miR-765 hsa-miR-571 hsa-miR-6825-5p hsa-miR-8089
